Relations of Homo sapiens CYP26B1 in MSigDB transcription factor motif sets, through Pathway Commons

CYP26B1 has its expression controlled by AHR; CUX1; FOXA1; FOXA2; FOXD3; FOXF2; FOXI1; FOXJ1; FOXJ2; FOXQ1; MECOM; MEF2A; NF1; PAX4; RFX1; SP1; TBP; ZEB1; ZHX2; ZIC1; ZIC2; ZIC3.